Organism: Homo sapiens
Source: miEAA, GO Annotations indirect mature

microRNAs (294):
hsa-miR-8485, hsa-miR-4516, hsa-miR-425-5p, hsa-miR-545-3p, hsa-miR-324-3p, hsa-miR-152-3p, hsa-miR-548z, hsa-miR-548aq-5p, hsa-miR-153-3p, hsa-miR-4524a-5p, hsa-miR-4434, hsa-miR-1914-3p, hsa-miR-548g-5p, hsa-miR-200a-3p, hsa-miR-3943, hsa-miR-548am-3p, hsa-miR-181c-5p, hsa-miR-221-3p, hsa-miR-141-5p, hsa-miR-20b-5p, hsa-miR-25-3p, hsa-miR-196a-3p, hsa-miR-6509-5p, hsa-miR-6826-5p, hsa-miR-548d-5p,
hsa-miR-136-5p, hsa-miR-518c-3p, hsa-miR-877-5p, hsa-miR-548q, hsa-miR-320a-3p, hsa-miR-377-3p, hsa-miR-548bb-5p, hsa-miR-450a-1-3p, hsa-miR-665, hsa-miR-181a-5p, hsa-miR-548au-5p, hsa-miR-4255, hsa-miR-130b-3p, hsa-miR-548i, hsa-miR-646, hsa-miR-17-5p, hsa-miR-221-5p, hsa-miR-382-5p, hsa-miR-548aj-3p, hsa-miR-7848-3p, hsa-miR-3188, hsa-miR-370-5p, hsa-miR-548d-3p, hsa-miR-4430, hsa-miR-3611,
hsa-miR-4728-5p, hsa-miR-1301-3p, hsa-miR-6514-3p, hsa-miR-744-3p, hsa-miR-548ax, hsa-miR-4253, hsa-miR-7856-5p, hsa-miR-4439, hsa-miR-520d-5p, hsa-miR-4791, hsa-miR-3945, hsa-miR-30b-3p, hsa-miR-193b-3p, hsa-miR-548ak, hsa-miR-4513, hsa-miR-93-5p, hsa-miR-30c-1-3p, hsa-miR-548as-3p, hsa-miR-3689a-3p, hsa-miR-23a-3p, hsa-miR-217-5p, hsa-miR-7977, hsa-miR-6513-5p, hsa-miR-1295b-5p, hsa-miR-34a-3p,
hsa-miR-218-5p, hsa-miR-548x-3p, hsa-miR-494-5p, hsa-miR-4505, hsa-miR-548ac, hsa-miR-943, hsa-miR-6752-3p, hsa-miR-7113-3p, hsa-miR-3144-3p, hsa-miR-718, hsa-miR-3977, hsa-miR-6811-3p, hsa-miR-548aj-5p, hsa-miR-607, hsa-miR-3652, hsa-miR-548aq-3p, hsa-miR-409-3p, hsa-miR-490-3p, hsa-miR-548ae-5p, hsa-miR-92a-1-5p, hsa-miR-20a-5p, hsa-miR-20a-3p, hsa-miR-548c-5p, hsa-miR-144-3p, hsa-miR-6074,
hsa-miR-3689b-3p, hsa-miR-103a-3p, hsa-miR-106b-5p, hsa-miR-3122, hsa-miR-524-5p, hsa-miR-1468-3p, hsa-miR-548ab, hsa-miR-6736-3p, hsa-miR-1306-5p, hsa-miR-6785-5p, hsa-miR-7973, hsa-miR-1225-3p, hsa-miR-548n, hsa-miR-6884-3p, hsa-miR-10b-5p, hsa-miR-638, hsa-miR-7157-5p, hsa-miR-548av-3p, hsa-miR-141-3p, hsa-miR-130a-3p, hsa-miR-3689c, hsa-miR-6884-5p, hsa-miR-92b-3p, hsa-miR-21-5p, hsa-miR-888-3p,
hsa-miR-6847-5p, hsa-miR-27b-3p, hsa-miR-7106-5p, hsa-miR-15b-5p, hsa-miR-26a-1-3p, hsa-miR-130a-5p, hsa-miR-6873-5p, hsa-miR-548y, hsa-miR-214-3p, hsa-miR-17-3p, hsa-miR-3658, hsa-miR-32-5p, hsa-miR-4272, hsa-miR-4257, hsa-miR-891a-3p, hsa-miR-18a-5p, hsa-miR-889-5p, hsa-miR-155-5p, hsa-miR-6862-5p, hsa-miR-4501, hsa-miR-6738-5p, hsa-miR-1273h-5p, hsa-miR-6716-5p, hsa-miR-30c-2-3p, hsa-miR-222-3p,
hsa-miR-6883-5p, hsa-miR-16-5p, hsa-miR-219a-1-3p, hsa-miR-887-5p, hsa-miR-548a-5p, hsa-miR-195-5p, hsa-miR-190b-5p, hsa-miR-497-5p, hsa-miR-124-3p, hsa-miR-3128, hsa-miR-23b-3p, hsa-miR-4694-3p, hsa-miR-1287-5p, hsa-miR-3201, hsa-miR-6799-5p, hsa-miR-4524b-5p, hsa-miR-216a-5p, hsa-miR-6808-3p, hsa-miR-595, hsa-miR-200a-5p, hsa-miR-423-5p, hsa-miR-485-5p, hsa-miR-29b-3p, hsa-miR-155-3p, hsa-miR-6849-3p,
hsa-miR-548j-5p, hsa-miR-6842-3p, hsa-miR-376a-5p, hsa-miR-6855-3p, hsa-miR-3688-5p, hsa-miR-29c-3p, hsa-miR-548b-5p, hsa-miR-21-3p, hsa-miR-128-3p, hsa-miR-3136-5p, hsa-miR-383-3p, hsa-miR-559, hsa-miR-302a-3p, hsa-miR-6780a-5p, hsa-miR-6512-5p, hsa-miR-519d-3p, hsa-miR-652-5p, hsa-miR-22-3p, hsa-miR-106b-3p, hsa-miR-5189-3p, hsa-miR-548f-5p, hsa-miR-6722-5p, hsa-miR-603, hsa-miR-34a-5p, hsa-miR-3671,
hsa-miR-26b-5p, hsa-miR-5787, hsa-miR-6513-3p, hsa-miR-200c-5p, hsa-miR-301a-3p, hsa-miR-99a-5p, hsa-miR-548bb-3p, hsa-miR-494-3p, hsa-miR-548ah-3p, hsa-miR-548ay-5p, hsa-miR-4761-5p, hsa-miR-548ap-5p, hsa-miR-486-5p, hsa-miR-6866-5p, hsa-miR-429, hsa-miR-548h-5p, hsa-miR-106a-3p, hsa-miR-548x-5p, hsa-miR-19a-3p, hsa-miR-6838-5p, hsa-miR-6730-3p, hsa-miR-6857-3p, hsa-miR-149-3p, hsa-miR-6788-5p, hsa-miR-101-3p,
hsa-miR-4636, hsa-miR-548am-5p, hsa-let-7e-5p, hsa-miR-4768-3p, hsa-miR-5703, hsa-miR-301a-5p, hsa-miR-4531, hsa-miR-503-5p, hsa-miR-301b-3p, hsa-miR-92a-3p, hsa-miR-4328, hsa-miR-216b-3p, hsa-miR-6779-5p, hsa-miR-2467-3p, hsa-miR-26a-2-3p, hsa-miR-361-3p, hsa-miR-193a-3p, hsa-miR-106a-5p, hsa-miR-6084, hsa-miR-548ae-3p, hsa-miR-29a-5p, hsa-miR-8066, hsa-miR-548o-5p, hsa-miR-103a-2-5p, hsa-miR-3913-5p,
hsa-miR-15a-5p, hsa-miR-3908, hsa-miR-6848-3p, hsa-miR-543, hsa-miR-424-5p, hsa-miR-29a-3p, hsa-miR-181b-5p, hsa-miR-1180-5p, hsa-miR-19b-3p, hsa-miR-302f, hsa-miR-1912-3p, hsa-miR-548ar-5p, hsa-miR-205-5p, hsa-miR-548w, hsa-miR-548aw, hsa-miR-7853-5p, hsa-miR-548ad-5p, hsa-miR-4653-3p, hsa-miR-124-5p, hsa-miR-200c-3p, hsa-miR-8073, hsa-miR-492, hsa-miR-548h-3p, hsa-miR-548j-3p, hsa-miR-142-5p,
hsa-miR-519a-3p, hsa-miR-7974, hsa-miR-26a-5p, hsa-miR-1250-3p, hsa-miR-5194, hsa-miR-548as-5p, hsa-miR-519c-3p, hsa-miR-10a-5p, hsa-miR-105-5p, hsa-miR-3692-3p, hsa-miR-107, hsa-miR-214-5p, hsa-miR-7114-3p, hsa-miR-182-5p, hsa-miR-125b-5p, hsa-miR-4310, hsa-miR-127-5p, hsa-miR-6843-3p, hsa-miR-145-5p

microRNA set: phosphatidylinositol-3-phosphate phosphatase activity (GO:0004438)
